Organism: Homo sapiens
Source: miEAA, NPInter precursor

microRNAs (2):
- hsa-mir-148b
- hsa-mir-320a

microRNA set: SMYD5
